# TRAMP-dependent tRNA surveillance pathway

Organism: Xenopus tropicalis
Source: Gene Ontology annotations
Aspect: biological process
Evidence codes: IBA biological aspect of ancestor

A nuclear tRNA surveillance pathway, dependent on the TRAMP exosome adaptor and the nuclear exosome.

Genes annotated directly: involved in, IBA (7):
- exosc10 (exosome component 10)
- exosc2 (exosome component 2)
- exosc3 (exosome component 3)
- exosc7 (exosome component 7)
- exosc8 (exosome component 8)
- exosc9 (exosome component 9)
- zcchc7 (zinc finger, CCHC domain containing 7)

Identifier: GO:0071038
Parent terms: is a nuclear RNA surveillance; is a tRNA surveillance
